Organism: Homo sapiens
Source: TransmiR v3, ChIP-seq

Level 1: binding at a predicted promoter (1):
hsa-mir-12136

Transcription factor: PHF10 (PHD finger protein 10)
